# Mitochondrial degradosome (MITDEG)

Organism: Drosophila melanogaster
Source: FlyBase gene groups

Members (2):
- Suv3 (Suv3 helicase)
- PNPase (Polynucleotide phosphorylase)

Identifier: FBgg0002143
